Organism: Mus musculus
Source: MSigDB 2026.2.Mm, Mammalian Phenotype Ontology

Members (64):
Rps6kb1, Plin1, Lipa, Plin2, Dusp1, Phf2, Nr2c2, Maf1, Bcat2, Rapgef3, Gnas, Sgms2, Pla2g1b, Sertad2, Nr1h4, Or4m1, Tnks, Mlxipl, Itprid2, Kmt2b, Pck1, Agt, Slc5a10, Lpin1, C1qtnf2,
Npy6r, Slc27a5, Apol6, Fmo5, Ap1s2, Gpd2, Adig, Apoe, Mtfmt, Ghr, Arv1, Ppp1r3g, Dok1, Vldlr, Mstn, Cebpb, Acot13, Lncenc1, Sirt7, Ffar3, Kbtbd2, Prkab1, Acer1, Hif1an, Actb,
Ppa1, Atp6ap2, G0s2, Lgals12, Esrra, Ptpn1, Plaat3, Angptl3, Tlr4, Ccdc92, Ncoa3, Rcan2, Npr3, Crbn

Gene set: MP_DECREASED_EPIDIDYMAL_FAT_PAD_WEIGHT
less than average weight of the encapsulated adipose tissue associated with the epididymis
Exact source: MP:0009289
